Set: KLHL12
Species: Homo sapiens
Database: Harmonizome dataset Pathway Commons Protein-Protein Interactions
Description: kelch-like family member 12. This gene encodes a member of the KLHL (Kelch-like) family of proteins. This protein has been identified as an autoantigen in the autoimmune disease Sjogren's syndrome and as a potential biomarker in primary biliary cirrhosis. This protein may act as a substrate adaptor of the Cullin-3 ubiquitin ligase complex to promote substrate-specific ubiquitylation. Ubiquitylation by this complex has been shown to regulate the Wnt signaling pathway as well as COPII vesicle coat size. A pseudogene has been identified on chromosome 22. Alternative splicing results in multiple transcript variants. [provided by RefSeq, Dec 2014] (NCBI Entrez Gene Database, 59349)
Link: http://www.ncbi.nlm.nih.gov/gene/59349
Set type: interacting protein
Association: protein-protein associations from low-throughput or high-throughput protein-protein interaction data
Measurement: association by data aggregation

Genes (524):
EEF1B2 TRIM28 HSPH1 PSMB6 NUP214 AHSA1 DYNC1LI1 UBR1 ILF2 PSMA2 FAM91A1 AIFM1 EXOSC2 RPL31 MED28 HNRNPC KRT71 HNRNPUL2 S100A9 TFG CPAP RPS13 HNRNPDL TUBB4B PSMD2
TTN RPL18 LRRC47 HSPA9 TARDBP CCT5 HSPA5 CUL2 HNRNPA0 RPL11 DHX9 RCBTB1 UBC COPS6 RPL6 DAZAP1 KRT5 CARM1 SSBP1 PLOD1 BUB3 MAP1B RBMX ATG7 PSMA5
KRT75 PSMC2 SNRPG MATR3 ENO1 CORO1C FOXK2 CCT2 NDC80 RPTN HACD3 PSMC1 KRT27 TUBA3C UBR5 SLC16A1 HNRNPH2 AHCY PDCD6 VIM GAPDH AGO1 HNRNPR SNX20 RPLP2
MAP1LC3B COPB1 FUS TIAL1 NUDT21 SAFB HNRNPUL1 KLHL13 SNRPB DYNC1H1 HSPA8 ATP5F1B EEF1G RBM15B TNRC6B MSH6 CSNK2A1 HSPA4L RPS8 PPA1 HSPB1 UBXN1 SLC25A6 RTCB MIF
SF3A1 PSMD6 ZNF207 PSMB2 PRR13 RBM15 RPS17 YBX3 EEF2 KRT78 ALB RPL8 ARHGDIB RPL22 VHL ZNF326 IRS4 HSP90AB2P SLC25A5 GPI ACTA2 PURA RPS3 GGH AGO3
RBX1 PRDX6 KLHDC3 KRT10 SPTAN1 ELOC TRAP1 MAT2A SF3B3 PSMB5 HSD17B10 HNRNPD HADHB RBMXL2 MAP4 GFAP PHB1 DHX15 XRCC6 MRPS11 HERC2 KRT9 DNAJA2 RIT1 MAP7D1
PSMC3 HNRNPA2B1 DVL1 SNRPE GMDS MTHFD1L SDHA NPM1 POFUT2 PSMB9 MCCC2 FASN DGAT2L7P PSMD9 SPTBN1 PSMD11 SRSF1 CAND1 CUL9 ENO2 SNRPD3 PDXK DSP HNRNPH3 CLTCL1
LGALS3BP TXN TAOK2 PSMA4 KRT77 TUBB TRIM41 SAMHD1 YAE1 CPSF6 RBM22 TUBB1 PSMD5 HNRNPA1 NUDT1 AGO2 HNRNPAB DROSHA DSG1 BIRC2 EEF1A1 PSMC6 RPLP0 TUBA4A JUP
RPL38 ATG4B CLTC WDR11 DNAJC10 CUL3 HNRNPH1 TAF15 DOK1 DVL2 PSMF1 GABARAP PRPF6 HSPA1L KHSRP PRPF38B DCAF1 GLO1 KRT2 CCT7 SEC61A1 SRSF3 PSMA1 PHGDH PCNA
MDH2 OAT PRDX3 EPRS1 ATG4A TUBA1C DDX20 YLPM1 KYAT3 PSME3 KCNH2 SNRPD1 SYNCRIP PABPC1 KLHL22 PRKAR2A MYO1B MYCBP2 RASSF5 C1QBP HSP90AA1 RCC2 ELOB RPL21 GABARAPL2
ACTB HNRNPF NME1 RBBP6 MMP2 XRN2 RPS20 GRB2 PRPF8 RPS16 DDX41 MRPS14 KRT24 UBR2 RPLP1 PLEC CSTA TPR PSMC5 MAP1LC3A TCP1 CUL1 TGM3 SRPX PSMD10
IQSEC1 APOBEC3B SRSF10 UBE2L3 SRP9 KLHDC2 RASSF1 PRKCI CLINT1 KLHL2 PEF1 EEF1D CSTB BEND5 IQCB1 ATG3 RBM3 U2AF2 RPS4X CUL4A RPL5 PJA2 XPNPEP3 PSMA6 PSMD7
PSMA8 UBR4 PSMB10 CCT8 ATXN1 DLD PSMC4 DHX8 EIF5A2 CIZ1 DVL3 NEK1 AMPD1 LTV1 SRSF9 ANAPC1 ALDH3A2 PSMA7 MCM3 DDX5 PSMD13 DLAT BAG6 VTA1 RUVBL1
TRIM21 KRT16 HNRNPCL1 SERBP1 FYCO1 SRSF4 FLNC DCUN1D1 PPP2R1A THOC6 MAP1S CTPS1 TIA1 RNPS1 ALDH1B1 RRP1 MAP1A KRT1 ATP1A1 NFKB1 RBM14 TUFM NUP88 PSME4 PSMB7
TECR SHMT1 STRBP WDR48 CYP2C8 RLIM PSMD12 PTBP1 KHDRBS1 RPL13 H1-2 UBXN7 SNRNP200 PRDX2 SEC24B C18orf32 CAPZB SRSF2 KRT76 WDR26 SRSF7 PSMB8 SFPQ HNRNPM RPS9
PRPF39 GRWD1 GMPS ZCCHC8 IGF2BP1 RPL12 PPIA LUC7L2 DDX17 RPS2 HSPA4 CCT3 MTHFD1 RBM39 H2BC21 HNRNPL NSMAF PSMD1 ZNF638 AMFR PSMB4 HSP90AB1 FLG DOCK7 TIMM50
DENND3 PRDX1 KRT13 PDHB UBE4B MRPS22 KEAP1 BRWD3 CCT6A BAG4 GART COL8A1 KRT14 FLG2 HSPD1 RUVBL2 RPL23A PSMA3 NUCLEOLIN DDX1 MARS1 PSME1 DNAJA1 EZH2 PSMB3
CSNK2A2 COPS5 SSB NIPSNAP2 SEC24C LNX1 SAFB2 EIF5A SQSTM1 NAP1L1 CHTOP FLNB TMEM160 DAP3 IARS1 UBA52 SLC25A13 SNRPC HSPA1B NONO SMARCC2 PSME2 PHB2 DGCR6 SSR4
DARS1 RPL3 EWSR1 NEDD8 PDIA6 SET PRKDC NIPSNAP1 DDB1 SLC25A3 KPNA2 EFTUD2 CAD CUL4B HNRNPK HSPA6 PLOD3 COXFA4 TUBB2A PFN1 ILF3 PSMD3 MOV10 PSMD14 RPS14
PAICS CCT4 HUWE1 CKB HNRNPU RPL14 IQGAP2 STK4 TRA2A BRWD1 PSMD4 KBTBD7 PPP1CC PSMD8 TOPORS STK3 ACTBL2 EEF1A2 ERH PSMB1 CFL1 RPL18A SRRM2 SRRT ATP5F1A
NCOA5 PDCD6IP F8 RBM12B PKM HADHA DRD4 PCMT1 GSTP1 BTBD2 XRCC5 ARAF ELAVL1 HSPA7 DNAJC7 DDX3X NUP210 RANBP2 MTAP SEC23A SKP1 HNRNPA3 FOXK1 RPL4
